TG(20:1(11Z)/22:5(7Z,10Z,13Z,16Z,19Z)/20:4(8Z,11Z,14Z,17Z))
Homo sapiens, Harmonizome dataset HMDB Metabolites of Enzymes

Link: http://www.hmdb.ca/metabolites/HMDB50827
Set type: metabolite
Association: protein-metabolite associations by manual literature curation
Measurement: association by literature curation

Genes (34):
- APOA1 (apolipoprotein A1)
- APOA4 (apolipoprotein A4)
- APOA5 (apolipoprotein A5)
- APOB (apolipoprotein B)
- APOC3 (apolipoprotein C3)
- APOE (apolipoprotein E)
- CD36 (CD36 molecule (CD36 blood group))
- CEL (carboxyl ester lipase)
- CES1 (carboxylesterase 1)
- CETP (cholesteryl ester transfer protein)
- CPT1A (carnitine palmitoyltransferase 1A)
- CPT1B (carnitine palmitoyltransferase 1B)
- CPT2 (carnitine palmitoyltransferase 2)
- DGAT1 (diacylglycerol O-acyltransferase 1)
- DGAT2 (diacylglycerol O-acyltransferase 2)
- LIPA (lipase A, lysosomal acid type)
- LIPC (lipase C, hepatic type)
- LIPE (lipase E, hormone sensitive type)
- LIPF (lipase F, gastric type)
- LIPG (lipase G, endothelial type)
- LPL (lipoprotein lipase)
- MGLL (monoglyceride lipase)
- MOGAT1 (monoacylglycerol O-acyltransferase 1)
- MOGAT2 (monoacylglycerol O-acyltransferase 2)
- MOGAT3 (monoacylglycerol O-acyltransferase 3)
- MTTP (microsomal triglyceride transfer protein)
- P4HB (prolyl 4-hydroxylase subunit beta)
- PLB1 (phospholipase B1)
- PNLIP (pancreatic lipase)
- PNLIPRP1 (pancreatic lipase related protein 1)
- PNLIPRP2 (pancreatic lipase related protein 2 (gene/pseudogene))
- PNPLA3 (patatin like domain 3, 1-acylglycerol-3-phosphate O-acyltransferase)
- PNPLA4 (patatin like domain 4, phospholipase and triacylglycerol lipase)
- SLC27A1 (solute carrier family 27 member 1)
